Organism: Drosophila melanogaster
Source: FlyEnrichr library GO Biological Process GeneRIF Predicted zscore
Set type: genes predicted for the term from their co-expression with genes already linked to it

Genes (13):
Acf, ADD1, Cap-D2, Cenp-C, jumu, nito, Nup154, pds5, rig, rod, Spc105R, Sym, woc

Gene list: DNA protection (GO:0042262)
